ventricular septum morphogenesis
Gallus gallus, Gene Ontology annotations

The developmental process in which a ventricular septum is generated and organized. A ventricular septum is an anatomical structure that separates the lower chambers (ventricles) of the heart from one another.

Identifier: GO:0060412
Synonyms: interventricular septum morphogenesis
Parent terms: is a cardiac septum morphogenesis; part of ventricular septum development
Child terms with annotated genes: membranous septum morphogenesis (4)
Aspect: biological process
Evidence codes: IEA electronic annotation; ISS sequence or structural similarity

Genes annotated directly (1):
- ATVR1 (serine/threonine-protein kinase receptor): involved in, IEA; ISS PMID:10885742

Genes annotated directly: involved in, IEA (18):
A0A8V0XY91, ADAMTS19, BMPR1A, BMPR2, HES1, HEYL, NKX2-5, NOG, NOS3, NOTCH1, PROX1, RBPJ, SLIT2, SLIT3, SOX11, TGFB2, ZFPM1, ZFPM2

Further genes annotated to more specific terms (2):
BMP4, ID2
